Organism: Homo sapiens
Source: Enrichr library DSigDB
Set type: genes related to a drug: targets, kinase assay hits, perturbation signatures and literature links
Resource: http://tanlab.ucdenver.edu/DSigDB/DSigDBv1.0/

Genes (22):
- TGOLN2 (trans-golgi network protein 2)
- AHR (aryl hydrocarbon receptor)
- CHRM3 (cholinergic receptor muscarinic 3)
- CNST (consortin, connexin sorting protein)
- GULP1 (GULP PTB domain containing engulfment adaptor 1)
- CD86 (CD86 molecule)
- CAT (catalase)
- ESR1 (estrogen receptor 1)
- ZNF676 (zinc finger protein 676)
- ID3 (inhibitor of DNA binding 3)
- CCL2 (C-C motif chemokine ligand 2)
- IL10 (interleukin 10)
- BCHE (butyrylcholinesterase)
- TBX3 (T-box transcription factor 3)
- ACHE (acetylcholinesterase (Yt blood group))
- AKT2 (AKT serine/threonine kinase 2)
- IL1B (interleukin 1 beta)
- MAPK1 (mitogen-activated protein kinase 1)
- KLF9 (KLF transcription factor 9)
- CXCL8 (C-X-C motif chemokine ligand 8)
- PABPC1 (poly(A) binding protein cytoplasmic 1)
- PRMT1 (protein arginine methyltransferase 1)

Gene list: dimethoate CTD 00005841
